Organism: Mus musculus
Source: Mouse Genome Informatics, Mammalian Phenotype annotations of single-gene genotypes

Genes whose perturbation gives this phenotype (3):
- Adnp (activity-dependent neuroprotective protein): Adnp<em1Goz>/Adnp<+> PMID:34865853
- Mapk6 (mitogen-activated protein kinase 6): Mapk6<tm1Melo>/Mapk6<tm1Melo> PMID:19805361
- Ntf3 (neurotrophin 3): Ntf3<tm1Tojo>/Ntf3<tm1Tojo> PMID:7712171

Further genes annotated to more specific terms (16):
- Slc27a4 (solute carrier family 27 (fatty acid transporter), member 4)
- Rnd3 (Rho family GTPase 3)
- Dhcr7 (7-dehydrocholesterol reductase)
- Shank3 (SH3 and multiple ankyrin repeat domains 3)
- Grin1 (glutamate receptor, ionotropic, NMDA1 (zeta 1))
- Kcnj13 (potassium inwardly-rectifying channel, subfamily J, member 13)
- Clcf1 (cardiotrophin-like cytokine factor 1)
- Dync1h1 (dynein cytoplasmic 1 heavy chain 1)
- Ntrk2 (neurotrophic tyrosine kinase, receptor, type 2)
- Inhba (inhibin beta-A)
- Cntfr (ciliary neurotrophic factor receptor)
- Abca12 (ATP-binding cassette, sub-family A member 12)
- Grin2b (glutamate receptor, ionotropic, NMDA2B (epsilon 2))
- Cdk5 (cyclin dependent kinase 5)
- Igf2r (insulin-like growth factor 2 receptor)
- Pou4f1 (POU domain, class 4, transcription factor 1)

Phenotype: abnormal suckling reflex
any anomaly in the ability to orient and open/close mouth in sucking pattern in response to external light touching or stroking of the chin
Identifier: MP:0020863
Synonyms: abnormal rooting reflex; abnormal rooting response
Parent terms: is a abnormal suckling behavior; is a abnormal reflex
Child terms with annotated genes: absent suckling reflex (14); premature suckling reflex loss (1); delayed suckling reflex loss (1)
